Organism: Gallus gallus
Source: Gene Ontology annotations
Aspect: molecular function
Evidence codes: IBA biological aspect of ancestor; IEA electronic annotation

Genes annotated directly (1):
- MGEA5 (meningioma expressed antigen 5 (hyaluronidase)): enables, IEA; IBA

GO term: [protein]-3-O-(N-acetyl-D-glucosaminyl)-L-serine/L-threonine O-N-acetyl-alpha-D-glucosaminase activity
Catalysis of the reaction: 3-O-(N-acetyl-beta-D-glucosaminyl)-L-seryl/L-threonyl-[protein] + H2O = L-seryl//L-threonyl-[protein] + N-acetyl-D-glucosamine.
Identifier: GO:0102571
Parent terms: is a hydrolase activity, hydrolyzing O-glycosyl compounds; is a catalytic activity, acting on a protein
